Organism: Gallus gallus
Source: Gene Ontology annotations
Aspect: biological process
Evidence codes: IBA biological aspect of ancestor; IEA electronic annotation

Genes annotated directly (4):
- WWC1 (WW and C2 domain containing 1): involved in, IBA; IEA
- SLC6A4 (solute carrier family 6 member 4): involved in, IEA
- WWC2 (WW and C2 domain containing 2): involved in, IBA; IEA
- WWC3 (WWC family member 3): involved in, IBA; IEA

Further genes annotated to more specific terms (3):
NOG TBX5 VGLL4

GO term: negative regulation of organ growth
Any process that stops, prevents, or reduces the frequency, rate or extent of growth of an organ of an organism.
Identifier: GO:0046621
Parent terms: is a regulation of organ growth; is a negative regulation of developmental growth; is a negative regulation of multicellular organismal process
Regulates: negatively regulates organ growth
Child terms with annotated genes: negative regulation of heart growth (3)
